Set: Primary Peritoneal Cancer PPC
Species: Homo sapiens
Database: Enrichr library MAGMA Drugs and Diseases
Set type: genes mapped to variants associated with a trait
Resource: https://github.com/nybell/drugsets/tree/main/DATA/GENESETS

Genes (9):
PARP1, IDH1, SLFN11, ATM, ATR, BRCA1, PARP2, BRCA2, PTEN
